Organism: Homo sapiens
Source: Harmonizome dataset ChEA Transcription Factor Targets
Set type: transcription factor
Association: target gene-transcription factor associations from low-throughput or high-throughput transcription factor functional studies
Measurement: association by data aggregation

Genes (1501):
AAMP AARSD1 AASDH ABCB8 ABHD14A ACOT7 ACOX1 ACOXL ACSL3 ACTA1 ACTB ACTG1 ACTR3C ACY1 ADAMTS1 ADAR ADAT2 ADCK2 ADGRF4 ADGRV1 ADI1 ADM ADSS2 AFAP1 AFG1L
AFTPH AGBL4 AGL AGPAT5 AHDC1 AHI1 AHI1-DT AIF1L AKIRIN2 AKR1A1 ALDH4A1 ALDH7A1 ALDOA ALG10B ALG8 ALKBH2 AMD1 AMT AMZ2P1 ANKRD13A ANKRD40 ANKRD50 ANXA5 AP2S1 AP3M2
AP3S2 APBB2 APH1A APLP1 ARF4 ARF6 ARHGAP30 ARID4A ARIH1 ARL4D ARL6IP1 ASB16-AS1 ASCC3 ASPH ASRGL1 ATF7 ATG101 ATG14 ATN1 ATOH1 ATP13A1 ATP5MF ATP5MGL ATP6V1G1 ATP6V1G2
ATXN1L ATXN2 AUP1 AURKAIP1 AVPI1 B3GALT6 B3GNT4 BAALC-AS2 BABAM1 BAIAP2 BAIAP3 BANF1 BARHL1 BBS7 BCAN BCL2L11 BCLAF1 BDNF-AS BEND5 BHLHE40 BIRC2 BLOC1S1 BLOC1S5 BLTP3B BMAL1
BMERB1 BNIP3 BORA BORCS6 BRK1 BSX BTG1 BUD13 C11orf68 C12orf57 C18ORF21 C19orf48P C2CD5 C5orf15 C9orf43 CAAP1 CABIN1 CABLES1 CABYR CACNG6 CALM1 CALM2 CALM3 CAMKMT CAND1
CAPRIN2 CAPZA1 CARS1 CASP6 CASP8AP2 CASZ1 CBX3 CCDC124 CCDC142 CCDC150 CCDC163 CCDC171 CCDC174 CCDC43 CCDC47 CCDC59 CCDC85B CCN5 CCNA2 CCNC CCND1 CCNG1 CCNL1 CCNO CCP110
CCT4 CCT7 CCT8 CD2 CD68 CDC123 CDC26 CDC37 CDC45 CDCA2 CDIP1 CDIPT CDK11A CDK11B CDK12 CDK5 CDK5R2 CDK5RAP2 CDKN2C CDKN2D CELF6 CENPA CENPF CENPK CENPL
CENPP CEP15 CEP55 CEP95 CES2 CETN3 CFAP119 CFAP144 CFAP68 CFC1 CFC1B CGA CHCHD5 CHMP2A CHPT1 CHRAC1 CHRNB2 CHTOP CIAO2B CIDECP1 CIMIP2A CIPC CISD2 CITED2 CKLF
CKS1B CLK4 CLN5 CLPB CLSTN1 CNGA3 CNOT4 CNPY4 CNTLN CNTNAP2 COA7 COG4 COMMD1 COMMD6 COPA COPS7B COQ5 COX16 COX19 COX7A2 COX7C COXFA4 CPEB4 CPLX2 CPSF1
CPSF2 CRADD CREM CRTC2 CRYZ CSF1 CSF3R CSNK1G2 CSPP1 CSTB CSTPP1 CTBP2 CTH CTNNB1 CTPS1 CTR9 CTSA CTTNBP2NL CUEDC2 CUL2 CWC25 CWC27 CXXC1 CYB561 CYB5D1
CYB5R3 CYB5R4 CYB5R5 CYCS CYP2R1 CYREN DALRD3 DANCR DARS2 DAZAP1 DBN1 DCAF10 DCP1B DCPH1 DCTN4 DDB2 DDIT4 DDX11L2 DDX21 DDX23 DDX39A DDX3X DDX46 DDX47 DDX5
DDX51 DDX52 DDX54 DDX6 DEDD DEK DET1 DFFA DGAT1 DGAT2 DGUOK DHDDS DHX35 DHX36 DHX40 DIMT1 DIP2C-AS1 DIS3 DIS3L DISC1 DISP3 DIXDC1 DLST DLX4 DMAC2L
DMAP1 DMRT1 DNAH2 DNAJA1 DNAJB14 DNAJB4 DNAJC15 DNASE1L1 DNMT1 DNTTIP2 DOCK6 DOLPP1 DPAGT1 DPH1 DPM1 DPP9 DRAP1 DRD3 DSC2 DSG2 DTNA DUOX2 DUS3L DUSP1 DUSP6
DVL3 DXO DYNLT2 DYRK3 E2F3 E2F6 EAF1 EDC4 EEF1A1 EEF1D EEF1G EEF2 EFCAB14 EFNA4 EHD2 EID1 EIF1AD EIF1B EIF2B4 EIF3D EIF4A1 EIF4A2 EIF4G3 EIF4H EIF5
EIF5A2 ELOVL1 ELOVL4 ELP2 EMC3 EMSY EMX2 ENO1 ENOX2 ENPP1 ENSA ENTREP3 EPB41L4A EPB41L4A-AS1 EPHA2 EPHA7 EPOR EPRS1 ERCC1 ERCC6L2 ERCC6L2-AS1 ERI1 ERMARD ERRFI1 ESPL1
ESRRA EVX2 EXOSC2 EXOSC4 EXTL2 EZH2 EZR FAF1 FAM117B FAM135A FAM180A FAM53C FAM76A FAM78B FANCA FANCC FANCD2 FANCE FANCI FASN FBF1 FBXL19-AS1 FBXL3 FBXO28 FBXO31
FBXO32 FBXW10 FBXW4 FCGR3A FCGR3B FDXACB1 FEM1A FEN1 FGD6 FIRRM FKBP2 FLAD1 FLOT1 FMC1 FOSL1 FOXC1 FOXF2 FOXJ3 FOXO3 FRA10AC1 FRAT2 FRG1 FRS3 FUBP1 FUS
FUT6 FYRD1 FZD8 G6PC3 GADD45A GADD45B GAPDH GAS1 GAS5 GATAD2B GATB GATC GBA1 GBA1LP GCN1 GEMIN8 GEMIN8P4 GET3 GET4 GFM1 GGH GGNBP2 GHITM GINS1 GLRA1
GLUL GMFB GNB4 GNG12 GNL3 GNPTG GNRHR2 GOLPH3 GORASP2 GPATCH3 GPATCH4 GPBP1L1 GPM6B GPR153 GPR78 GPT GPX1 GREB1L GRIA2 GRK4 GSPT1 GSTCD GTF2A1L GTF3A GTF3C3
GTPBP3 GUCD1 H19 H2AX H2AZ1 H3-3A H3-3B HAUS8 HBS1L HCFC2 HCG11 HDAC2 HDDC3 HDGF HEATR5A HECA HERC5 HES1 HES7 HEXA HEXA-AS1 HEXD HIKESHI HINT3 HIRIP3
HMBOX1 HMBS HMGN2 HMGXB3 HNRNPA2B1 HNRNPA3 HNRNPAB HNRNPD HNRNPH1 HNRNPH3 HNRNPUL2 HOXA1 HOXA5 HOXA6 HOXA9 HOXB2 HOXB3 HOXB5 HOXB9 HOXD11 HPCA HPN HS3ST3A1 HSD11B1L HSD17B11
HSP90AB1 HSPA1B HSPA5 HSPA8 HSPD1 HSPE1 HSPH1 HTRA2 HYAL3 HYOU1 IBA57 ID2 ID3 IER3 IER5 IFFO2 IFRD2 IFT56 IGF2BP1 IGF2BP3 IGSF9 IL4I1 ILF2 ILF3 ILK
ILRUN IMP4 IMPACT IMPDH2 INO80C INO80E INSM1 INTS12 INTS14 INTS9 IPO11 IPO7 IPO9 IQSEC3 IRS2 IRS4 ISG15 ISYNA1 ITGB1 ITPR1 JAK2 JMJD8 JMY JPT1 JUN
JUNB KANK2 KANK3 KAT6A KATNB1 KBTBD4 KCNH6 KCNK2 KCTD3 KCTD5 KCTD9 KDM1A KDM4A KDM6B KEAP1 KHDC4 KIAA1328 KIF20B KIF23 KIF24 KIF9 KLF11 KLF12 KLHDC10 KLHDC2
KLHL12 KLHL18 KLHL20 KLHL27 KMT2A KNTC1 KRR1 L1CAM L2HGDH LAMP1 LAMTOR1 LAMTOR2 LAPTM4B LARP4 LARP7 LASP1 LATS1 LBR LDHA LEMD2 LHX2 LIAS LILRA5 LIN28A LIN28B
LIN52 LIN7C LIN9 LINC00242 LINC00471 LINC00518 LIPT1 LNPEP LONP1 LPIN1 LRP6 LRRC43 LRRC56 LRRC61 LRRC70 LRRC75A LRRC8B LRRC8C LRRC8E LRSAM1 LSM14A LTA4H LTV1 LUC7L2 LUZP6
LY6S-AS1 LYPD1 LYPLAL1 LYRM2 LYSMD1 MADCAM1 MAF1 MAFB MAGEA11 MAML3 MAN1A1 MAN2C1 MAP1LC3B MAP2K3 MAP2K7 MAP3K7 MAPK8IP2 MAPKAPK5 MARCHF4 MARCHF7 MARCHF8 MARK1 MARVELD1 MAST2 MAT2A
MATR3 MCL1 MCM4 MDC1 MEAF6 MED22 MED23 MED29 MED8 MEF2D MEPCE METTL13 METTL18 METTL25 METTL3 METTL6 MEX3B MFAP3 MFSD11 MGAT2 MGAT4B MGME1 MGST3 MIB2 MIS12
MKX MLLT10 MMAA MMACHC MNX1 MOB4 MOCS3 MPDU1 MPI MPND MROH8 MRPL1 MRPL24 MRPL3 MRPL37 MRPL46 MRPL50 MRPL53 MRPS11 MRPS14 MRPS15 MRPS23 MRPS24 MRPS27 MRPS33
MRPS7 MRRF MSH6 MTARC1 MTARC2 MTCH2 MTF2 MTHFD2 MTMR11 MTPN MTRFR MYC MYO19 MYO6 MYO9B MZT1 NAA35 NAA38 NAA80 NAALAD2 NACA NADK2 NAGK NAGPA NASP
NAV1 NAXE NCAPD2 NCKAP5 NCR3LG1 NCSTN NDC1 NDEL1 NDUFA13 NDUFA5 NDUFA7 NDUFAF4 NDUFB1 NDUFB10 NDUFB2 NDUFC1 NDUFS3 NDUFS4 NDUFS7 NEAT1 NECAP2 NEK2 NEU1 NEURL2 NEUROG1
NEUROG2 NEUROG3 NEXN NFE2L1 NFIA NFYC NGLY1 NHLRC3 NHSL1 NICN1 NIF3L1 NIFK NIP7 NIPSNAP3B NISCH NKIRAS1 NMNAT1 NOC2L NOC4L NOCT NOG NOL12 NOL8 NOLC1 NOM1
NOP14 NOP53 NOP56 NOP58 NPM1 NPM2 NPPC NPTN NR0B2 NR2F2 NR6A1 NRTN NSD2 NSG2 NSL1 NSMCE2 NSUN5 NT5DC1 NUDT16 NUDT2 NUDT21 NUDT5 NUF2 NUFIP2 NUMBL
NUP153 NUP205 NUP210L NUP214 NUP42 NUP43 NUP62 NUS1 NUTF2 NXF1 OFD1 OGA OGDHL OGFOD1 OGFOD3 ORC1 ORC3 ORMDL3 OTUD3 OTX1 OVCA2 OXSM P4HB PA2G4 PABPC1
PAF1 PAFAH1B2 PAFAH2 PAM PANX3 PARK7 PARP16 PARP2 PARP4 PBRM1 PCYOX1L PCYT1A PDCD2L PDF PDHB PDIA4 PDIK1L PDXDC2P-NPIPB14P PEF1 PELP1 PEPD PER1 PEX3 PFDN5 PGP
PHKG2 PHLDA1 PIBF1 PIGW PIK3R3 PIP5K1A PKIA PKIB PKNOX1 PLD6 PLEKHA8 PLK3 PLS1 PLS3 PMAIP1 PMM2 PNKD PNP PNPLA6 PNRC2 POGLUT3 POLD3 POLDIP3 POLE3 POLG
POLR1A POLR1C POLR1G POLR2A POLR2J2 POLR3D POLR3E POR POU2AF1 POU2F1 POU4F1 PPCDC PPIL3 PPP1R10 PPP1R13L PPP2R5A PPP3R1 PPP4R3A PPP6R3 PPRC1 PPT1 PPWD1 PRAF2 PRCC PRDM10
PRDM10-DT PRDX1 PRDX5 PREPL PRH1 PRIM1 PRKACB PRKAG1 PRMT2IP PRMT5 PROSER1 PROSER3 PRPF38A PRPF4 PRPF6 PRPH PRR14 PRR7 PRSS12 PRUNE2 PSMA3-AS1 PSMB2 PSMD1 PTBP1 PTCD2
PTCD3 PTCH2 PTER PTP4A2 PTPMT1 PTPN1 PTPRB PTPRR PUM1 PWP2 PYGO2 QRICH1 QTRT1 R3HCC1L RAB11A RAB26 RAB30 RAB37 RAB7A RACK1 RAD51AP2 RAD54L RAD9B RALGAPA1 RANBP1
RANBP10 RANBP2 RANBP3 RAPH1 RARS2 RAVER2 RBBP5 RBBP7 RBM14 RBM18 RBM26 RBM39 RBM42 RBM43 RBM8A RBMX RBPJ RCC1 RCHY1 RCOR3 RDH11 RECQL4 REPIN1 REV3L RFC4
RFX1 RGS16 RGS9 RHOA RHOB RHOU RIC8B RIMS1 RIPPLY2 RITA1 RMND1 RMND5B RNASEH2A RND3 RNF125 RNF138 RNF216 RNF4 RNF40 RNF43 RNPS1 RNU11 RNU12 RNU4ATAC RO60
RPA2 RPL10 RPL10A RPL11 RPL12 RPL13 RPL14 RPL15 RPL17 RPL18 RPL19 RPL22L1 RPL23 RPL24 RPL26 RPL27A RPL29 RPL29P2 RPL3 RPL31 RPL32 RPL34 RPL35 RPL36 RPL36AL
RPL37 RPL37A RPL38 RPL39 RPL4 RPL41 RPL5 RPL6 RPL7 RPL7A RPL7L1 RPL9 RPLP0 RPLP1 RPN2 RPP38 RPP38-DT RPPH1 RPRM RPS11 RPS12 RPS13 RPS14 RPS15 RPS15A
RPS15AP10 RPS18 RPS2 RPS20 RPS23 RPS24 RPS27 RPS28 RPS3 RPS3A RPS4X RPS6 RPS7 RPS8 RPS9 RPTOR RRM1 RRM2 RRP8 RRS1 RSL1D1 RSRC2 RSRP1 RTTN RUNDC1
RXRB S100A1 S100A10 S100A13 SACM1L SASH1 SASS6 SCAF11 SCAMP5 SCAP SCARNA10 SCARNA16 SCARNA2 SCARNA22 SCARNA4 SCGN SCNM1 SCRT1 SCYL3 SDE2 SDF4 SDK1 SEC24B SEC24C SEC62
SECTM1 SELENOT SENP3 SEPHS2 SERBP1 SERINC1 SERTAD1 SETD5 SEZ6 SF3A3 SF3B3 SF3B4 SF3B5 SFPQ SGO1 SH2D3C SH3RF2 SHARPIN SHB SHC1 SIN3A SIRT1 SKIC2 SKIDA1 SLC13A4
SLC19A2 SLC1A5 SLC22A4 SLC25A33 SLC30A6 SLC33A2 SLC35B4 SLC35E2A SLC35G6 SLC39A1 SLC39A10 SLC39A3 SLC39A6 SLC39A7 SLC3A2 SLC44A4 SLC4A1AP SLC60A2 SLC6A6 SLC6A8 SLC9A1 SLED1 SLITRK1 SLITRK3 SLITRK5
SLX4IP SMAD6 SMARCA4 SMARCE1 SMG5 SMIM12 SMIM8 SMN1 SMN2 SNAI1 SNHG1 SNHG12 SNHG15 SNHG20 SNHG29 SNHG3 SNHG4 SNHG5 SNHG7 SNHG9 SNORD139 SNORD58C SNRNP70 SNRPB SNRPD3
SNX12 SNX14 SNX17 SNX3 SNX5 SOCS4 SOD1 SP3 SPAST SPG7 SPHK2 SPINK4 SPRY2 SPTY2D1 SQSTM1 SRCAP SREK1IP1 SRRM3 SRSF1 SRSF2 SRSF3 SRSF7 SS18 SSBP1 SSBP2
SSR1 SSU72 ST3GAL6 ST7L STARD3NL STARD7 STAT3 STIL STIM1 STIM2 STK11IP STMN1 STMN3 STON1 STRA8 STRIP1 STUB1 STX16 STX5 STX8 SUMF1 SUN1 SUPT4H1 SUPT7L SUPV3L1
SVOP SYCP2L SYMPK SYNRG SYPL1 SZT2 TAF6 TANGO6 TARDBP TAS2R43 TATDN3 TBC1D10B TBC1D22A TBC1D5 TBC1D9 TBL1X TBP TBPL1 TBPL2 TBX2 TBX4 TCEAL8 TEX2 TFAM TFRC
TGDS THAP11 THAP6 THEM4 THNSL1 TICRR TIGD5 TIGD6 TIMM29 TLCD3B TLE3 TLE4 TLE6 TM2D1 TMA16 TMED10 TMED2 TMEM126A TMEM131 TMEM14B TMEM179 TMEM18 TMEM181 TMEM186 TMEM209
TMEM222 TMEM250 TMEM256 TMEM258 TMEM37 TMEM41A TMEM41B TMEM60 TMEM79 TMEM88 TMEM94 TMUB2 TNFSF9 TNKS TOB2 TOE1 TOMM40L TOR1A TOR1AIP1 TOR2A TPGS1 TPGS2 TPH2 TPI1 TPRA1
TRA2B TRAF7 TRAPPC10 TRAPPC3 TRDMT1 TRIAP1 TRIM55 TRIM67 TRIM7 TRIM8 TRIT1 TRMO TRMT1 TRMT10B TRMT112 TRMT13 TRMT2A TRPC7 TRPV2 TSC1 TSGA10 TSNAX TSNAXIP1 TSR3 TSSK6
TTC19 TTC31 TTC4 TTI2 TTLL7 TUBA1B TUBA1C TUBB2A TUBB4B TUBE1 TUT1 TVP23B TXNIP TYW2 TYW3 U2SURP UBA2 UBALD2 UBAP1 UBASH3B UBB UBC UBE2B UBE2D3 UBE2M
UBE2Q1 UBE2S UBE4B UCHL3 UCHL5 UFD1 UFSP2 UGT8 ULK4 UMPS UNC5C UPF3A UPK3BL1 UQCRB UQCRC2 USF1 USP24 USP30 USP48 USP5 USPL1 UTS2 VAMP2 VAMP4 VANGL2
VEGFB VEZT VGF VMA22 VPS26C VPS29 VPS33A VPS35L VPS37B VPS52 VTA1 VTRNA1-1 VTRNA1-2 VTRNA1-3 WARS2 WASHC2A WASHC2C WASHC5 WDHD1 WDR1 WDR24 WDR4 WDR44 WDR45 WWP2
XIST XPO1 XPO6 XRN2 YARS1 YIPF2 YIPF3 YTHDC2 YTHDF2 YWHAE YWHAQ ZBED10P ZBED5 ZBTB37 ZBTB4 ZBTB40 ZBTB45 ZC3H10 ZC3H15 ZCCHC10 ZCCHC3 ZCCHC4 ZDHHC4 ZER1 ZFAS1
ZFAT ZFP1 ZFP36 ZFP36L1 ZFP37 ZGRF1 ZMPSTE24 ZNF121 ZNF143 ZNF175 ZNF189 ZNF212 ZNF24 ZNF26 ZNF260 ZNF271P ZNF292 ZNF300 ZNF326 ZNF345 ZNF350 ZNF414 ZNF451 ZNF460 ZNF484
ZNF518A ZNF521 ZNF565 ZNF569 ZNF585A ZNF613 ZNF615 ZNF629 ZNF644 ZNF649 ZNF688 ZNF689 ZNF703 ZNF706 ZNF707 ZNF747 ZNF76 ZNF789 ZNF790 ZNF793 ZNFX1 ZSCAN30 ZSCAN9 ZSWIM7 ZWILCH
ZYG11A

Gene set: TTF2
transcription termination factor, RNA polymerase II. This gene encodes a member of the SWI2/SNF2 family of proteins, which play a critical role in altering protein-DNA interactions. The encoded protein has been shown to have dsDNA-dependent ATPase activity and RNA polymerase II termination activity. This protein interacts with cell division cycle 5-like, associates with human splicing complexes, and plays a role in pre-mRNA splicing. [provided by RefSeq, Jul 2008] (NCBI Entrez Gene Database, 8458)
Link: http://www.ncbi.nlm.nih.gov/gene/8458
